Polymorphonuclear neutrophil adhesion (PMNA)
Therapeutic Target Database, discontinued target



Drugs by highest clinical status
Discontinued in Phase 1: NPC-15669 (modulator)
